Organism: Nakaseomyces glabratus CBS 138
Source: Gene Ontology annotations
Aspect: biological process
Evidence codes: IEA electronic annotation

Genes annotated directly (1):
- CAGL0K06325g: acts upstream of or within, IEA

GO term: subnuclear spatial organization of silent mating-type cassette heterochromatin
The localization of silent mating-type cassette heterochromatin at a specific location in the nucleus.
Identifier: GO:0140464
Synonyms: silent mating-type cassette heterochromatin spatial organization in the nucleus
Parent terms: is a chromosome attachment to the nuclear envelope
